# Familial Erythroleukemia

Organism: Homo sapiens
Source: Rat Genome Database disease ontology annotations
Evidence codes: IAGP association of genotype and phenotype

Genes annotated directly (1):
- ERBB3 (erb-b2 receptor tyrosine kinase 3): IAGP from OMIM

Identifier: DOID:9008420
Synonyms: acute myelogenous leukemia, M6; familial Di Guglielmo disease
Parent terms: is a erythroleukemia; is a acute myeloid leukemia
